Relations of Homo sapiens RNF25 in MSigDB transcription factor motif sets, through Pathway Commons

RNF25 has its expression controlled by HAND1; MIF; NF1; RFX1.